GO term: tRNA (guanine(6)-N2)-methyltransferase activity
Species: Rattus norvegicus
Database: Gene Ontology annotations
Description: Catalysis of the reaction: guanosine(6) in tRNA + S-adenosyl-L-methionine = H+ + N(2)-methylguanosine(6) in tRNA + S-adenosyl-L-homocysteine.
Identifier: GO:0160117
Synonyms: m(2)G6 methyltransferase; methyltransferase Trm14
Parent terms: is a N-methyltransferase activity; is a tRNA (guanine) methyltransferase activity
Aspect: molecular function
Evidence codes: IEA electronic annotation; ISO sequence orthology

Genes annotated directly (1):
- Thumpd3 (THUMP domain 3 tRNA guanosine methyltransferase): enables, IEA; ISO
